primary autosomal recessive microcephaly 15
Homo sapiens, Rat Genome Database disease ontology annotations

A primary autosomal recessive microcephaly characterized by impaired intellectual development with poor speech, progressive microcephaly, and appendicular spasticity that has material basis in homozygous or compound heterozygous mutation in the MFSD2A gene on chromosome 1p34.

Identifier: DOID:0070277
Synonyms: MCPH15; MFSD2A-RELATED CONDITION; NEDMISBA; neurodevelopmental disorder with progressive microcephaly, spasticity, and brain imaging abnormalities
Parent terms: is a autosomal recessive primary microcephaly
Evidence codes: IAGP association of genotype and phenotype

Genes annotated directly (1):
- MFSD2A (MFSD2 lysolipid transporter A, lysophospholipid): IAGP from ClinVar; IAGP from OMIM; IAGP from ClinVar PMID:25741868; 2 more
